# L-valine transmembrane transporter activity

Organism: Homo sapiens
Source: Gene Ontology annotations
Aspect: molecular function
Evidence codes: IDA direct assay; IEA electronic annotation; ISS sequence or structural similarity

Enables the transfer of L-valine from one side of a membrane to the other. L-valine is 2-amino-3-methylbutanoic acid.

Genes annotated directly (1):
- SLC43A1 (solute carrier family 43 member 1): enables, IDA PMID:12930836; ISS; IEA

Identifier: GO:0005304
Parent terms: is a neutral L-amino acid transmembrane transporter activity; is a L-amino acid transmembrane transporter activity; is a branched-chain amino acid transmembrane transporter activity
